regulation of dendrite morphogenesis (GO:0048814)
Rattus norvegicus, miEAA, GO Annotations indirect mature

microRNAs (2):
rno-miR-125b-5p, rno-miR-290
